# X-linked hypohidrotic ectodermal dysplasia

Organism: Homo sapiens
Source: Enrichr library Rare Diseases AutoRIF Gene Lists
Set type: genes associated with a disease
Resource: https://amp.pharm.mssm.edu/geneshot/

Genes (49):
MUC5B, EGFR, CFTR, WNT10B, IRS1, AICDA, REN, SCNN1G, PKM, TRAF6, PGK1, WNT10A, POLE, TAB2, TRADD, ARC, CHUK, COIL, EGF, EDAR, GCA, FURIN, CD40, UNG, SCNN1B,
PGD, PITX2, TLR2, SH2D1A, TNF, ICOS, AWAT2, FAS, IKBKB, AXIN2, PAX9, BTK, MYC, SRY, CD27, MUC5AC, EDA, CD4, EDARADD, IKBKG, IKBKE, LRP6, EDA2R, MSX1
